postsynaptic density protein 95 clustering
Gallus gallus, Gene Ontology annotations

The clustering process in which postsynaptic density protein 95 (PSD-95) molecules are localized to distinct domains in the cell membrane. PSD-95 is mostly located in the post synaptic density of neurons, and is involved in anchoring synaptic proteins.

Identifier: GO:0097119
Synonyms: Dlg4 clustering; post-synaptic density protein 95 clustering; PSD-95 clustering
Parent terms: is a protein localization to membrane; part of postsynaptic membrane organization; part of postsynaptic density organization
Aspect: biological process
Evidence codes: IEA electronic annotation

Genes annotated directly (1):
- RELN (reelin): involved in, IEA
